Organism: Homo sapiens
Source: miEAA, miRTarBase mature

microRNAs (10):
hsa-miR-19a-5p, hsa-miR-19b-1-5p, hsa-miR-19b-2-5p, hsa-miR-26b-5p, hsa-miR-361-5p, hsa-miR-376a-3p, hsa-miR-376b-3p, hsa-miR-4328, hsa-miR-4641, hsa-miR-4760-3p

microRNA set: CXCR6
